# early endosome to late endosome transport

Organism: Mus musculus
Source: Gene Ontology annotations
Aspect: biological process
Evidence codes: IBA biological aspect of ancestor; IDA direct assay; IEA electronic annotation; ISO sequence orthology; ISS sequence or structural similarity

The directed movement of substances, in membrane-bounded vesicles, from the early sorting endosomes to the late sorting endosomes.

Genes annotated directly (14):
- Rab7 (RAB7, member RAS oncogene family): involved in, ISS; ISO
- Ankrd27 (ankyrin repeat domain 27): acts upstream of or within, ISO | involved in, IBA
- Emp2 (epithelial membrane protein 2): involved in, IDA PMID:18400107
- Snx16 (sorting nexin 16): involved in, ISS; IBA; ISO; IEA
- Wdr91 (WD repeat domain 91): involved in, IEA; ISS; IBA; ISO
- Ighg2a (immunoglobulin heavy constant gamma 2A): acts upstream of or within, IDA PMID:11854359
- Ighm (immunoglobulin heavy constant mu): acts upstream of or within, IDA PMID:11854359
- Ptpn23 (protein tyrosine phosphatase, non-receptor type 23): involved in, IBA; IEA; ISO
- Dmxl1 (Dmx-like 1): involved in, IBA
- Kif16b (kinesin family member 16B): involved in, ISS; ISO
- Dmxl2 (Dmx-like 2): involved in, IBA
- Fhip1b (FHF complex subunit HOOK interacting protein 1B): involved in, ISS; IBA; ISO
- Flna (filamin, alpha): acts upstream of or within, IDA PMID:9412467
- Rilp (Rab interacting lysosomal protein): involved in, IBA; IEA; ISO

Genes annotated directly: involved in, IEA; ISO (6):
Atg14, Lmtk2, Pik3r4, Rab5a, Snf8, Stx8

Genes annotated directly: involved in, ISS; IEA; ISO (7):
- Aktip (AKT interacting protein)
- Becn1 (beclin 1, autophagy related)
- Hook1 (hook microtubule tethering protein 1)
- Hook2 (hook microtubule tethering protein 2)
- Hook3 (hook microtubule tethering protein 3)
- Pik3c3 (phosphatidylinositol 3-kinase catalytic subunit type 3)
- Wdr81 (WD repeat domain 81)

Identifier: GO:0045022
Parent terms: is a vesicle-mediated transport between endosomal compartments
